Organism: Homo sapiens
Source: Gene Ontology annotations
Aspect: biological process
Further genes annotated only to more specific terms: 347
Evidence codes: IBA biological aspect of ancestor; IEA electronic annotation; IMP mutant phenotype; NAS non-traceable author statement; TAS traceable author statement

Genes annotated directly (22):
- ACVRL1 (activin A receptor like type 1): involved in, IMP PMID:16752392
- ADORA2A (adenosine A2a receptor): involved in, TAS PMID:9262401
- AVPR1A (arginine vasopressin receptor 1A): involved in, TAS PMID:8106369
- BDKRB2 (bradykinin receptor B2): involved in, NAS PMID:7835885
- C3AR1 (complement C3a receptor 1): involved in, TAS PMID:8765043
- CXCL10 (C-X-C motif chemokine ligand 10): involved in, TAS PMID:8798675
- CXCL12 (C-X-C motif chemokine ligand 12): involved in, TAS PMID:10772939
- CYB5R3 (cytochrome b5 reductase 3): involved in, TAS PMID:1400360
- EDN3 (endothelin 3): involved in, TAS PMID:8298278
- ELN (elastin): involved in, TAS PMID:8096434; TAS PMID:9873040
- EPO (erythropoietin): involved in, NAS PMID:3838366
- F5 (coagulation factor V): involved in, IBA
- HCN4 (hyperpolarization activated cyclic nucleotide gated potassium channel 4): involved in, NAS PMID:10228147
- HTR7 (5-hydroxytryptamine receptor 7): involved in, TAS PMID:8226867
- LPA (lipoprotein(a)): involved in, TAS PMID:8047165
- MYOF (myoferlin): involved in, TAS PMID:10607832
- OLR1 (oxidized low density lipoprotein receptor 1): involved in, TAS PMID:9052782
- PLN (phospholamban): involved in, NAS PMID:8406504
- SERPING1 (serpin family G member 1): involved in, TAS PMID:2365061; TAS PMID:2563376
- TBC1D8 (TBC1 domain family member 8): involved in, TAS PMID:10373574
- UTS2R (urotensin 2 receptor): involved in, TAS PMID:10499587; IEA
- XCL2 (X-C motif chemokine ligand 2): involved in, TAS PMID:7875320

Genes annotated directly: involved in, IEA (4):
- ATP1A2 (ATPase Na+/K+ transporting subunit alpha 2)
- NOS1 (nitric oxide synthase 1)
- NOS3 (nitric oxide synthase 3)
- NPR2 (natriuretic peptide receptor 2)

GO term: blood circulation
The flow of blood through the body of an animal, enabling the transport of nutrients to the tissues and the removal of waste products.
Identifier: GO:0008015
Parent terms: is a circulatory system process
Child terms with annotated genes: regulation of blood pressure (159); regulation of vascular permeability (51); heart contraction (83); blood vessel diameter maintenance (129)
